MAP4K1 (Homo sapiens): relations recorded in curated interaction databases

MAP4K1 interacts with ABL1 (IntAct/HPRD) [PMID 9346925, 11278340, 17474147]; ACP1 (BioGRID) [PMID 32640226]; BAG6 (IntAct/BioGRID) [PMID 32707033]; BCLAF1 (IntAct/BioGRID) [PMID 32707033]; BCR (BioGRID) [PMID 32640226]; BLNK (BioGRID/HPRD) [PMID 11487585, 11514608]; C11orf58 (BioGRID) [PMID 32640226]; CAD (IntAct/BioGRID) [PMID 32707033]; CARD11 (IntAct/DIP/BioGRID) [PMID 19706536]; CASP3 (HPRD) [PMID 10602493]; CCT2 (IntAct/BioGRID) [PMID 32707033]; CCT3 (IntAct/BioGRID) [PMID 32707033]; CCT4 (IntAct/BioGRID) [PMID 32707033]; CCT5 (IntAct/BioGRID) [PMID 32707033]; CCT6A (IntAct/BioGRID) [PMID 32707033]; CCT7 (IntAct/BioGRID) [PMID 32707033]; CCT8 (IntAct/BioGRID) [PMID 32707033]; CDC37 (BioGRID) [PMID 32640226]; CIAO2B (BioGRID) [PMID 32640226]; COPS5 (IntAct/BioGRID) [PMID 21145461]; CRK (BIND/IntAct/BioGRID/HPRD) [PMID 9788432, 9891069, 11279207, 11432831, 17474147, 32640226]; CRKL (BIND/IntAct/BioGRID/HPRD) [PMID 9788432, 9891069, 11279207, 32640226]; CSNK2B (IntAct/BioGRID) [PMID 32640226, 32707033]; CUL7 (BioGRID) [PMID 24362026]; DAPP1 (HPRD) [PMID 14563325].
MAP4K1 interacts with DBNL (BioGRID/HPRD) [PMID 10567356, 14729663]; DCAF7 (IntAct/BioGRID) [PMID 32707033]; DDB1 (IntAct/BioGRID) [PMID 32707033]; DNAJA3 (IntAct/BioGRID) [PMID 32707033]; DNAJC10 (IntAct/BioGRID) [PMID 32707033]; DTX4 (BioGRID) [PMID 34908452]; EGFR (IntAct/BioGRID/HPRD) [PMID 9346925, 24658140, 25402006, 31980649]; EIF2S2 (IntAct/BioGRID) [PMID 31980649]; EIF4A1 (IntAct/BioGRID) [PMID 31980649]; FBXW7 (BioGRID) [PMID 24362026]; FBXW8 (BioGRID) [PMID 24362026]; FKBP4 (BioGRID) [PMID 32640226]; FKBP5 (BioGRID) [PMID 32640226]; FYN (IntAct) [PMID 17474147]; GCN1 (IntAct/BioGRID) [PMID 32707033]; GLG1 (IntAct/BioGRID) [PMID 32707033]; GRAP2 (BIND/BioGRID/HPRD) [PMID 11313918, 12496419]; GRB2 (BIND/IntAct/BioGRID/HPRD) [PMID 9346925, 9788432, 9891069, 11279207, 17474147, 32640226 and 2 more]; H2AC4 (BioGRID) [PMID 17895239]; H2AC8 (BioGRID) [PMID 17895239]; H2BC21 (IntAct/BioGRID) [PMID 30021884]; HAX1 (IntAct/BioGRID) [PMID 32707033]; HCLS1 (BioGRID/HPRD) [PMID 10233887]; HDDC2 (BioGRID) [PMID 32640226]; HGH1 (BioGRID) [PMID 32640226].
MAP4K1 interacts with HMGN1 (IntAct/BioGRID) [PMID 32707033]; HNRNPH1 (BioGRID) [PMID 26760575]; HSD17B10 (IntAct/BioGRID) [PMID 29128334]; HSP90AA1 (IntAct/BioGRID) [PMID 22939624, 31980649, 32707033]; HSP90AB1 (IntAct/BioGRID) [PMID 22939624, 31980649, 32707033]; IKBKE (BioGRID) [PMID 34908452]; IKBKG (BioGRID) [PMID 34908452]; IQGAP2 (IntAct/BioGRID) [PMID 32707033]; IRF3 (BioGRID) [PMID 34908452]; IRS4 (IntAct/BioGRID) [PMID 32707033]; LAT (BioGRID/HPRD) [PMID 11279207]; LCP2 (IntAct/HPRD) [PMID 11487585, 15100220]; LONP1 (IntAct/BioGRID) [PMID 32707033]; LRRK1 (BioGRID) [PMID 20697350]; LYN (HPRD) [PMID 11514608]; MAGOHB (BioGRID) [PMID 32640226]; MAP2K2 (IntAct/BioGRID) [PMID 31980649]; MAP3K11 (IntAct/BioGRID/HPRD) [PMID 9346925, 11053428]; MAP3K7 (BioGRID/HPRD) [PMID 10224067]; MAVS (BioGRID) [PMID 34908452]; MLLT11 (BioGRID) [PMID 32640226]; MMS19 (IntAct/BioGRID) [PMID 32707033]; MRPS16 (BioGRID) [PMID 32640226]; MTR (BioGRID) [PMID 32640226]; NCK1 (IntAct/BioGRID/HPRD) [PMID 9346925, 9891069, 11279207, 17474147, 22974441, 32640226].
MAP4K1 interacts with NCK2 (BioGRID) [PMID 32640226]; NDUFA5 (BioGRID) [PMID 32640226]; NF2 (IntAct/BioGRID) [PMID 31980649]; NKIRAS2 (BioGRID) [PMID 32640226]; NUDC (IntAct/BioGRID) [PMID 31980649, 32640226, 32707033]; PARK7 (BioGRID) [PMID 32640226]; PDHA1 (IntAct/BioGRID) [PMID 29128334]; PHB1 (IntAct/BioGRID) [PMID 31980649]; PI4KA (IntAct/BioGRID) [PMID 32707033]; PIH1D1 (BioGRID) [PMID 32640226]; PIK3R1 (IntAct) [PMID 17474147]; PLCG1 (IntAct) [PMID 17474147]; POLR2B (IntAct/BioGRID) [PMID 32707033]; POLR3A (IntAct/BioGRID) [PMID 32707033]; PPP2CA (BioGRID) [PMID 32640226]; PPP4C (BioGRID) [PMID 15364934, 24362026]; PPP5C (BioGRID) [PMID 32640226]; PRPS1 (BioGRID) [PMID 32640226]; PTGES3 (BioGRID) [PMID 32640226]; PYM1 (BioGRID) [PMID 32640226]; RBX1 (BioGRID) [PMID 24362026]; RELA (BioGRID) [PMID 34908452]; RIGI (BioGRID) [PMID 34908452]; RPAP1 (IntAct/BioGRID) [PMID 32707033]; RPAP3 (BioGRID) [PMID 32640226].
MAP4K1 interacts with RPL32 (BioGRID) [PMID 32640226]; SDHA (IntAct/BioGRID) [PMID 29128334]; SFN (IntAct) [PMID 36931259]; SHC1 (HPRD) [PMID 9346925]; SKP1 (BioGRID) [PMID 24362026, 32640226]; SLAMF1 (IntAct) [PMID 20231852]; SLC16A8 (BioGRID) [PMID 32640226]; SLC25A1 (IntAct/BioGRID) [PMID 31980649]; SOD1 (IntAct/BioGRID) [PMID 29128334]; SPAG9 (IntAct/BioGRID) [PMID 32707033]; SPRY1 (BioGRID) [PMID 19915061]; SQSTM1 (IntAct/BioGRID) [PMID 32707033]; SRC (IntAct) [PMID 17474147]; STIP1 (BioGRID) [PMID 32640226]; STRN4 (BioGRID) [PMID 32640226]; SUGT1 (BioGRID) [PMID 32640226]; SYK (HPRD) [PMID 11514608]; TARBP2 (BioGRID) [PMID 32640226]; TBK1 (BioGRID) [PMID 34908452]; TCP1 (IntAct/BioGRID) [PMID 32707033]; THRAP3 (IntAct/BioGRID) [PMID 32707033]; THTPA (BioGRID) [PMID 32640226]; TMEM101 (IntAct/BioGRID) [PMID 21988832]; UBR5 (IntAct/BioGRID) [PMID 32707033]; UBXN1 (BioGRID) [PMID 32640226].
MAP4K1 interacts with VPS4A (BioGRID) [PMID 32640226]; VRK3 (BioGRID) [PMID 28927264]; WDR6 (IntAct/BioGRID) [PMID 32707033]; YWHAE (IntAct) [PMID 36931259].